regulation of neuron death (GO:1901214)
Drosophila melanogaster, FlyEnrichr library GO Biological Process GeneRIF Predicted zscore

Set type: genes predicted for the term from their co-expression with genes already linked to it

Genes (106):
18w, ab, AGO1, ara, Atg1, B-H1, bowl, Cad96Ca, Cad99C, chn, ci, Cip4, Cirl, comm, Dad, dally, DCP2, Delta, Dlish, Dll, drl, ds, E(spl)m7-HLH, E(spl)mgamma-HLH, ec,
EcR, ed, Egfr, elB, emc, en, Eph, Ephrin, esn, ewg, eyg, Fak, Fas3, fj, ft, fw, fz, fz2, Gli, grh, grn, gukh, hbs, heph, hh,
hid, hth, Inx2, Inx3, jing, kkv, klar, knk, kug, mirr, nkd, nmo, noc, Nrg, Nrx-IV, numb, ogre, Pcf11, pk, PlexA, PlexB, Psi, Ptp10D, robo2, rols,
rst, S, S6kII, salm, sano, sas, sd, Sema2b, Ser, shg, sinu, so, stan, Sxl, T48, tara, TBPH, Ten-a, ths, tkv, Tnks, Toll-6, Toll-7, Tollo, trn,
ttk, uif, vari, wit, wnd, Wnt5
